Organism: Xenopus tropicalis
Source: Gene Ontology annotations
Aspect: biological process
Evidence codes: ISS sequence or structural similarity

Genes annotated directly (1):
- tcf21 (transcription factor 21): acts upstream of or within, ISS

GO term: negative regulation of androgen receptor signaling pathway
Any process that decreases the rate, frequency, or extent of the androgen receptor signaling pathway.
Identifier: GO:0060766
Synonyms: negative regulation of androgen receptor signalling pathway
Parent terms: is a negative regulation of intracellular steroid hormone receptor signaling pathway; is a regulation of androgen receptor signaling pathway
Regulates: negatively regulates androgen receptor signaling pathway
